resistance to chemicals: decreased (2-deoxy-D-galactose)
Saccharomyces cerevisiae S288C, Saccharomyces Genome Database phenotype annotations

Parent terms: is a resistance to chemicals: decreased

Genes whose perturbation gives this phenotype (1):
- GAL83 (Gal83p): unspecified, classical genetics PMID:8293971
